Organism: Caenorhabditis elegans
Source: WormEnrichr library GO Biological Process GeneRIF Predicted zscore
Set type: genes predicted for the term from their co-expression with genes already linked to it

Genes (200):
brf-1, gsox-1, hcp-4, mcm-2, npp-3, mdt-17, pfs-2, rcor-1, top-2, athp-2, Y41D4B.4, scc-3, gei-6, F33E11.3, Y77E11A.7, icp-1, pig-1, sop-3, him-17, xpo-1, plk-1, cdk-2, tam-1, emb-4, ubr-5,
snpc-4, set-9, lex-1, zyg-9, npp-15, cpsf-1, sin-3, imb-2, rrf-3, smgl-2, pqe-1, B0511.12, scc-2, taf-2, ect-2, vbh-1, nmy-2, hrpu-1, tsct-2, sur-2, par-4, mys-2, rpb-2, dnsn-1, ccar-1,
Y53F4B.9, ama-1, pqn-87, ppm-1.D, set-16, capg-1, him-1, T24B8.7, mask-1, pold-1, mel-28, D1044.6, bltp-2, aspm-1, taf-6.2, imb-3, rgr-1, citk-1, let-418, Y56A3A.16, mes-4, thoc-2, hcp-6, C50F2.2, npp-8,
efl-1, phf-10, npp-6, smc-6, dpy-28, dock-11, wnk-1, apr-1, mep-1, sftb-1, dog-1, F54B3.1, Y57A10A.31, inpp-4B, ifet-1, spr-5, npp-21, lin-5, cye-1, trr-1, nos-3, hmp-2, T23H2.3, cmtr-1, sas-1,
Y79H2A.3, sep-1, mat-1, picd-1, par-3, lin-36, pis-1, ubq-1, bmk-1, mcm-7, set-2, klp-19, lem-4, rsa-2, usp-48, top-3B, let-765, gex-3, smc-3, npp-9, ssl-1, K12D12.5, nefr-1, tim-1, klp-18,
btf-1, snrp-200, nfi-1, npp-14, spt-5, rbm-26, T07C4.3, hira-1, cip-2A, attf-3, glp-1, sas-7, ani-1, cnk-1, hcp-1, nucl-1, pqn-59, ced-9, thoc-1, apc-17, dna-2, tlk-1, athp-1, C32D5.10, taf-1,
math-33, apc-1, prp-8, gcn-2, Y48G1C.8, msh-6, spd-1, T19B4.5, npp-10, ztf-20, pole-1, spd-5, npp-7, citk-2, unc-40, emb-5, smrd-1, clk-2, vab-1, let-711, ergo-1, zyg-12, duo-1, isw-1, rod-1,
lin-13, rga-4, hsr-9, gon-4, scc-1, gldr-2, fcd-2, arid-1, ulp-2, pqn-20, cyk-4, mcd-1, hrde-1, cdt-2, sumv-1, dsh-2, met-2, rha-1, unc-71, atm-1, W04A8.6, tbcd-1, smc-4, spt-16, uba-2

Set: pre-miRNA processing (GO:0031054)
